microRNA set: CCNB1IP1
Species: Homo sapiens
Database: miEAA, miRTarBase mature

microRNAs (28):
hsa-miR-1470, hsa-miR-6770-5p, hsa-miR-187-3p, hsa-miR-6858-5p, hsa-miR-6510-3p, hsa-miR-6731-5p, hsa-miR-411-5p, hsa-miR-3200-5p, hsa-miR-6887-3p, hsa-miR-30c-2-3p, hsa-miR-4689, hsa-miR-1253, hsa-miR-4691-3p, hsa-miR-30c-1-3p, hsa-miR-3189-5p, hsa-miR-8085, hsa-miR-6788-5p, hsa-miR-1225-3p, hsa-miR-5003-3p, hsa-miR-3613-3p, hsa-miR-4784, hsa-miR-4749-3p, hsa-miR-26b-5p, hsa-miR-3663-3p, hsa-miR-3150b-3p,
hsa-miR-6878-5p, hsa-miR-6769a-3p, hsa-miR-6871-5p
